Gene list: PMC7674452-41598 2020 76891 MOESM1 ESM.xlsx-Enrichment Down-Reg genes-Unnamed 33
Species: Homo sapiens
Database: Enrichr library Rummagene signatures
Study: PMC7674452
Set type: gene sets mined from supplementary tables of open-access papers
Resource: https://rummagene.com/

Labelled down (13):
- PPP1R2B (PPP1R2 family member B)
- ATP5MG (ATP synthase membrane subunit g)
- PPIA (peptidylprolyl isomerase A)
- UMPS (uridine monophosphate synthetase)
- ATP5MGL (ATP synthase membrane subunit g like)
- PPP1R2P1 (protein phosphatase 1 regulatory inhibitor subunit 2 pseudogene 1)
- SLC25A12 (solute carrier family 25 member 12)
- ITPR1 (inositol 1,4,5-trisphosphate receptor type 1)
- PRKAR1A (protein kinase cAMP-dependent type I regulatory subunit alpha)
- PPP1R2 (protein phosphatase 1 regulatory inhibitor subunit 2)
- CDS2 (CDP-diacylglycerol synthase 2)
- PRKAR2B (protein kinase cAMP-dependent type II regulatory subunit beta)
- DYNLL2 (dynein light chain LC8-type 2)
